dacarbazine
Homo sapiens, DSigDB

Evidence: ChEMBL activity

Targets (5):
- CYP2C19 (cytochrome P450 family 2 subfamily C member 19)
- CYP1A2 (cytochrome P450 family 1 subfamily A member 2)
- CYP2C9 (cytochrome P450 family 2 subfamily C member 9)
- CYP2D6 (cytochrome P450 family 2 subfamily D member 6 (gene/pseudogene))
- CYP3A4 (cytochrome P450 family 3 subfamily A member 4)
